Organism: Drosophila melanogaster
Source: FlyBase phenotype annotations (phenotypic class, or the anatomical structure affected)

Genes whose perturbation gives this phenotype (1):
- spag4 (sperm-associated antigen 4): spag4<unspecified> PMID:20647369

Phenotype: pre-elongation spermatid
One of 64 haploid germ-cells present in the spermatid cyst from the end of meiosis II to the beginning of tail elongation.
Identifier: FBbt:00005289
Parent terms: is a spermatid
